Gene-disease associations from all sources, text mining included, DisGeNET
Organism: Homo sapiens

Cystinosis, Infantile Nephropathic: CTNS
Cystinosis, benign, nonnephropathic: CTNS
Cystinuria type 1: SLC3A1, SLC7A9, SLC3A2, SLC7A7
Cystinuria, Type A: SLC3A1
Cystinuria, Type B: SLC7A9, SLC3A1
Cystinuria, type 3: SLC3A1
Cystitis and urethritis: CXCR1, TLR4
Cystocele: COL3A1, SMAD3, CHPT1, DHDDS
Cystocele (female): CHPT1, DHDDS
Cystoid macular retinal degeneration: PEX1, BEST1, NR2E3
Cytolytic hepatitis: TSPO
Cytomegaloviral colitis: TNF, AREG, EGF, SMAD7, SMUG1
Cytomegalovirus hepatitis: CDK9
Cytomegalovirus infection reactivation: KIR2DS1, KIR3DL2
Cytosolic acetoacetyl-CoA thiolase deficiency: ACAT2
Czech dysplasia, metatarsal type: COL2A1
D - transposition of the great vessels: MEF2C
D-2-HYDROXYGLUTARIC ACIDURIA 1: D2HGDH, IDH2, GCDH, L2HGDH
D-2-HYDROXYGLUTARIC ACIDURIA 2: IDH2, D2HGDH
D-2-hydroxyglutaric aciduria: D2HGDH, IDH2, EPHA3, IDH1, L2HGDH
D-Glyceric aciduria: GLYCTK
D-glycericacidemia: GLYCTK
DANDY-WALKER MALFORMATION WITH MENTAL RETARDATION, BASAL GANGLIA DISEASE, AND SEIZURES: AP1S2, CUL4B, CAMP
DDS syndrome: HOOK1
DEAFNESS AND MYOPIA: SLITRK6
DEAFNESS, AMINOGLYCOSIDE-INDUCED: TRMU, TRNS1, RNR1
DEAFNESS, AUTOSOMAL DOMINANT 1 (disorder): DIAPH1, GSDME, MYO1C, WFS1
DEAFNESS, AUTOSOMAL DOMINANT 16: CKMT1B, STRC
DEAFNESS, AUTOSOMAL DOMINANT 17: MYH9
DEAFNESS, AUTOSOMAL DOMINANT 22, WITH HYPERTROPHIC CARDIOMYOPATHY: MYO6
DEAFNESS, AUTOSOMAL DOMINANT 23: SIX1
DEAFNESS, AUTOSOMAL DOMINANT 25 (disorder): SLC17A8, TRPV4
DEAFNESS, AUTOSOMAL DOMINANT 27: REST
DEAFNESS, AUTOSOMAL DOMINANT 34, WITH OR WITHOUT INFLAMMATION: NLRP3
DEAFNESS, AUTOSOMAL DOMINANT 3A (disorder): GJB2
DEAFNESS, AUTOSOMAL DOMINANT 40: CRYM
DEAFNESS, AUTOSOMAL DOMINANT 41 (disorder): P2RX2
DEAFNESS, AUTOSOMAL DOMINANT 4B: CEACAM16
DEAFNESS, AUTOSOMAL DOMINANT 50: MIR96
DEAFNESS, AUTOSOMAL DOMINANT 56: TNC, DELEC1
